Organism: Homo sapiens
Source: Harmonizome dataset Pathway Commons Protein-Protein Interactions
Set type: interacting protein
Association: protein-protein associations from low-throughput or high-throughput protein-protein interaction data
Measurement: association by data aggregation

Genes (212):
STXBP1, PTPN11, CAPZA1, TUBA1B, SH3BGRL2, HK1, MAP1B, DPYSL2, TUBA1C, KRT82, CALB1, HSPA6, PSMB6, BAG3, CALU, TUBB2A, CNTNAP2, ASPH, PCP4, GNAI1, TUBA4B, UBAC1, DTD1, SGPL1, TUBB,
OXCT1, CALM1, MAPRE1, CAPZA2, HSP90AA1, TUBA4A, HSPA8, CKB, VRK3, BPNT1, ANGPT2, IGHG1, SKP1, SQOR, TUBA1A, CAPZB, UHRF2, FLNA, LYAR, NUP188, DSP, ANKAR, PEA15, MYH9, CPLX1,
KRT85, TUBB4B, ITGA11, TUBB6, PDIA4, CAPN2, SEC16A, PSMB3, CDIPT, PSMB1, SMN2, EXOC1, ECH1, LOX, IQCB1, HBA2, PSMA2, MRPL16, BOLA2, HNRNPA2B1, HSPB1, TLN2, ERC1, PRKDC, LDHAL6A,
KRT36, QDPR, LPCAT2, ATP1A1, FSCN1, YWHAB, EXOC4, DCD, NUDT3, PFDN2, RNH1, OGFOD1, PSMB7, CKM, THBS1, ENO3, RAB14, PSMD9, RAB35, DDAH1, MCTS1, YWHAE, DSG1, YBX1, PSMA4,
UBA6, ELOVL1, XPOT, SYN2, PAN2, SLC5A3, FH, POT1, ALB, EIF5A, GEMIN2, ANXA2, UBE3B, HADHB, MYO1C, NEFM, CHGB, CALCOCO2, PSMA3, PAFAH1B1, UBE2V1, ATP6V1G2, APEX1, FBXO2, NEDD8,
GRB10, FOXJ1, PEBP1, CEP290, PGK1, VPS36, PPP3R1, MSR1, UTP6, SLC25A3, MAG, GUK1, LTN1, TERF2IP, ARIH2, DNM1, NRF1, ATP5F1A, MDH1, TBCB, HSPA5, XPO1, HADHA, FAR1, RCN2,
TUBB3, PCP4L1, ALDOA, PLAA, DYNLL1, CKMT1A, GSTM1, ERC2, ACTR3B, NAP1L1, UBXN1, EEF1A1, ACTB, GDI2, HNRNPF, HSPA9, RAB3C, UBE2K, FYCO1, PSMA7, FLNC, SUMO1, PGAM1, CAB39, ASNS,
PLPBP, TRIM21, SERPINH1, SVOPL, GEMIN4, RAB1A, UBL7, CRISPLD2, SPATA24, FLG2, EMD, TUBB8, KRT31, HRNR, GDI1, PRDX1, RRBP1, ILK, PGD, HIRIP3, GPC4, PSMB2, PSMA5, PSMA6, SCPEP1,
UBC, PSMA1, GAPDH, PSMB5, IQGAP3, ARHGDIA, VAMP2, UCHL1, DNAJA1, TPI1, PKM, DRC4

Set: TWF2
twinfilin actin binding protein 2. The protein encoded by this gene was identified by its interaction with the catalytic domain of protein kinase C-zeta. The encoded protein contains an actin-binding site and an ATP-binding site. It is most closely related to twinfilin (PTK9), a conserved actin monomer-binding protein. [provided by RefSeq, Jul 2008] (NCBI Entrez Gene Database, 11344)
Link: http://www.ncbi.nlm.nih.gov/gene/11344
